Gene-disease associations from all sources, text mining included, DisGeNET
Organism: Homo sapiens

FETAL HEMOGLOBIN QUANTITATIVE TRAIT LOCUS 6: KLF1
FG SYNDROME 2: FLNA, CASK, MED12
FG SYNDROME 3: FLNA, CASK, MED12
FG SYNDROME 4 (disorder): CASK, FLNA, MED12
FH: Depression: TAS2R38
FIBRINOGEN MILANO XII, DIGENIC PHENOTYPE: FGG
FIBROCHONDROGENESIS 1: COL11A1
FIBROCHONDROGENESIS 2: COL11A2
FIBROMATOSIS, GINGIVAL, 5: REST
FIBROSIS OF EXTRAOCULAR MUSCLES, CONGENITAL, 2: PHOX2A, KIF21A, TUBB3
FIBROSIS OF EXTRAOCULAR MUSCLES, CONGENITAL, 3A, WITH OR WITHOUT EXTRAOCULAR INVOLVEMENT: TUBB3, KIF21A, PHOX2A
FIBROSIS OF EXTRAOCULAR MUSCLES, CONGENITAL, 3B (disorder): KIF21A, TUBB3
FIBROSIS OF EXTRAOCULAR MUSCLES, CONGENITAL, 5: COL25A1, TUBB3, KIF21A
FIBROSIS, NEURODEGENERATION, AND CEREBRAL ANGIOMATOSIS: NHLRC2
FICOLIN 3 DEFICIENCY: FCN3
FIGO Stage III Ovarian Cancer: CTSD, NME1, ABCB1
FMO3 ACTIVITY, DECREASED: FMO3
FOCAL CORTICAL DYSPLASIA, TYPE II, SOMATIC: MTOR
FOCAL FACIAL DERMAL DYSPLASIA 4: CYP26C1
FOCAL SEGMENTAL GLOMERULOSCLEROSIS 2: TRPC6
FOCAL SEGMENTAL GLOMERULOSCLEROSIS 3: CD2AP
FOCAL SEGMENTAL GLOMERULOSCLEROSIS 3, SUSCEPTIBILITY TO: CD2AP
FOCAL SEGMENTAL GLOMERULOSCLEROSIS 4, SUSCEPTIBILITY TO: APOL1
FOCAL SEGMENTAL GLOMERULOSCLEROSIS 6: MYO1E
FOCAL SEGMENTAL GLOMERULOSCLEROSIS 7: PAX2
FOCAL SEGMENTAL GLOMERULOSCLEROSIS 8: ANLN
FOCAL SEGMENTAL GLOMERULOSCLEROSIS 9: CRB2
FOVEAL HYPOPLASIA 1: PAX6, ELP4
FOVEAL HYPOPLASIA 1 WITH CATARACT: PAX6
FOVEAL HYPOPLASIA 1 WITH OR WITHOUT ANTERIOR SEGMENT ANOMALIES: PAX6
FOVEAL HYPOPLASIA 2: SLC38A8
FOVEAL HYPOPLASIA 2 AND OPTIC NERVE MISROUTING WITH OR WITHOUT ANTERIOR SEGMENT DYSGENESIS: SLC38A8
FOVEAL HYPOPLASIA 2 WITH OPTIC NERVE MISROUTING: SLC38A8
FOVEAL HYPOPLASIA 2 WITH OPTIC NERVE MISROUTING AND ANTERIOR SEGMENT DYSGENESIS: SLC38A8
FOXG1 syndrome: FOXG1, PRKAR2B, SST, STXBP1, ARX
FRASER SYNDROME 1: FRAS1, GRIP1, FREM2
FRASER SYNDROME 2: FREM2
FRASER SYNDROME 3: GRIP1
FRAXF syndrome: TMEM185A
FRONTOMETAPHYSEAL DYSPLASIA 2: MAP3K7
